Organism: Homo sapiens
Source: Enrichr library Virus-Host PPI P-HIPSTer 2020
Set type: human proteins that interact, or are predicted to interact, with a virus or viral protein
Resource: http://phipster.org/

Genes (37):
SFN, CSNK2A1, STAT1, RB1, CD8A, TRIB3, GRB2, YWHAQ, YWHAB, YWHAZ, APP, STAT3, CTNNB1, EZR, ARHGEF4, VARS1, SYVN1, HSP90AA1, SRPK2, EVL, ATM, PFAS, YWHAH, DIAPH1, GSK3B,
YWHAG, FN1, CDK2, LRRK2, FASLG, SRC, RBL1, YWHAE, BRDT, BAG3, U2AF2, RBL2

Gene set: Human papillomavirus 130 E2 (gene: E2)
